Relations of Homo sapiens LIFR-AS1 in curated interaction databases, through Pathway Commons

LIFR-AS1 interacts with AGO2 (BioGRID) [PMID 29807108].